# trans-Golgi network

Organism: Danio rerio
Source: Gene Ontology annotations
Aspect: cellular component
Evidence codes: IBA biological aspect of ancestor; IDA direct assay; IEA electronic annotation; ISS sequence or structural similarity

The network of interconnected tubular and cisternal structures located within the Golgi apparatus on the side distal to the endoplasmic reticulum, from which secretory vesicles emerge. The trans-Golgi network is important in the later stages of protein secretion where it is thought to play a key role in the sorting and targeting of secreted proteins to the correct destination.

Genes annotated directly (5):
- pitpnb (phosphatidylinositol transfer protein, beta): located in, IDA PMID:20545905
- relch (RAB11 binding and LisH domain, coiled-coil and HEAT repeat containing): is active in, IBA | located in, IEA; ISS
- elapor1 (endosome-lysosome associated apoptosis and autophagy regulator 1): colocalizes with, IBA
- scoca (short coiled-coil protein a): colocalizes with, IBA
- scocb (short coiled-coil protein b): colocalizes with, IBA

Genes annotated directly: located in, ISS (9):
chac1, clasp2, fer1l6, marchf4a, otofa, rab13, slc39a9, tmem45b, wdr11

Genes annotated directly: is active in, IBA (24):
phaf1, trappc6b, sys1, pi4k2b, pcsk7, golph3b, atp8b1, atp8b2, chst2a, yipf5, chst2b, atp8b4, atp8b5b, atp9b, bace2, atp8b5a, arfgef2, dennd5a, ap1m1, arl5a, atp8b3, yipf4, pi4k2a, tjap1

Genes annotated directly: is active in, IBA | located in, ISS (4):
- yipf6 (Yip1 domain family, member 6)
- fam91a1 (family with sequence similarity 91 member A1)
- tbc1d23 (TBC1 domain family, member 23)
- clvs2 (clavesin 2)

Genes annotated directly: located in, IEA (11):
stx10, zgc:153240, rab38b, osbpl11, gga3a, osbpl10a, rab38a, rab32b, rab14l, marchf9, osbpl10b

Genes annotated directly: is active in, IBA | located in, IEA (5):
- atp7b (ATPase copper transporting beta)
- cnsta (consortin, connexin sorting protein a)
- gga1 (golgi associated, gamma adaptin ear containing, ARF binding protein 1)
- gga3b (golgi associated, gamma adaptin ear containing, ARF binding protein 3b)
- rab38c (RAB38c, member of RAS oncogene family)

Further genes annotated to more specific terms (20):
- tmem79b (transmembrane protein 79b)
- rab11fip3 (RAB11 family interacting protein 3 (class II))
- arfip2b (ARF interacting protein 2b)
- aftphb (aftiphilin b)
- caln2 (calneuron 2)
- tepsin (TEPSIN adaptor related protein complex 4 accessory protein)
- cabp7a (calcium binding protein 7a)
- cabp7b (calcium binding protein 7b)
- asap1a (ArfGAP with SH3 domain, ankyrin repeat and PH domain 1a)
- slc30a6 (solute carrier family 30 member 6)
- slc66a2 (solute carrier family 66 member 2)
- caln1 (calneuron 1)
- slc30a5 (solute carrier family 30 member 5)
- aftpha (aftiphilin a)
- arfip1 (ARF interacting protein 1)
- scamp5a (secretory carrier membrane protein 5a)
- scamp5b (secretory carrier membrane protein 5b)
- baiap3 (BAI1 associated protein 3)
- tmem79a (transmembrane protein 79a)
- arfip2a (ARF interacting protein 2a)

Identifier: GO:0005802
Synonyms: TGN; trans Golgi network
Parent terms: is a Golgi apparatus subcompartment
Child terms with annotated genes: trans-Golgi network membrane (20)
